# bone mineralization involved in bone maturation (GO:0035630)

Organism: Rattus norvegicus
Source: miEAA, GO Annotations indirect mature

microRNAs (3):
- rno-miR-320-3p
- rno-miR-1-3p
- rno-miR-206-3p
